MP_OVARY_ATROPHY
Mus musculus, MSigDB 2026.2.Mm, Mammalian Phenotype Ontology

acquired diminution of the size of the ovaries associated with wasting as from death and reabsorption of cells, diminished cellular proliferation, decreased cellular volume, pressure, ischemia, malnutrition, reduced function or malfunction, or hormonal changes

Exact source: MP:0004833

Members (26):
- Thumpd1 (THUMP domain containing 1)
- Mcph1 (microcephaly, primary autosomal recessive 1)
- Rfwd3 (ring finger and WD repeat domain 3)
- Sohlh2 (spermatogenesis and oogenesis specific basic helix-loop-helix 2)
- Safb (scaffold attachment factor B)
- Fmr1 (fragile X messenger ribonucleoprotein 1)
- Fshr (follicle stimulating hormone receptor)
- Spdya (speedy/RINGO cell cycle regulator family, member A)
- Helq (helicase, POLQ-like)
- Apc (APC, WNT signaling pathway regulator)
- Msh5 (mutS homolog 5)
- Cpeb3 (cytoplasmic polyadenylation element binding protein 3)
- Ptpn6 (protein tyrosine phosphatase, non-receptor type 6)
- Lhx8 (LIM homeobox protein 8)
- Sox17 (SRY (sex determining region Y)-box 17)
- Ythdc2 (YTH domain containing 2)
- Prokr2 (prokineticin receptor 2)
- Faap100 (Fanconi anemia core complex associated protein 100)
- Sohlh1 (spermatogenesis and oogenesis specific basic helix-loop-helix 1)
- Kl (klotho)
- Rad21l (RAD21-like (S. pombe))
- Nobox (NOBOX oogenesis homeobox)
- Cdk2 (cyclin dependent kinase 2)
- Mad2l2 (MAD2 mitotic arrest deficient-like 2)
- Rad50 (RAD50 double strand break repair protein)
- Mcmdc2 (minichromosome maintenance domain containing 2)
